GO term: calcium channel activity
Species: Dictyostelium discoideum
Database: Gene Ontology annotations
Description: Enables the energy-independent facilitated diffusion of a calcium ion through a transmembrane aqueous pore or channel.
Identifier: GO:0005262
Parent terms: is a monoatomic cation channel activity; is a calcium ion transmembrane transporter activity
Child terms with annotated genes: ligand-gated calcium channel activity (7)
Aspect: molecular function
Evidence codes: IBA biological aspect of ancestor; IC inferred by curator; IDA direct assay; IEA electronic annotation; TAS traceable author statement

Genes annotated directly (5):
- DDB_G0281489 (hypothetical protein): enables, IEA; IBA
- iplA (Ca2+ channel): enables, IEA
- DDB_G0289105 (two-pore calcium channel protein 2): enables, TAS PMID:38537110
- DDB_G0272999 (polycystin-2-like protein): enables, TAS PMID:38607049
- DDB_G0286429 (hypothetical protein): enables, IC PMID:31394096; IDA PMID:33296646; IBA

Genes annotated directly: enables, IBA (4):
- DDB_G0285587 (hypothetical protein)
- DDB_G0287617 (hypothetical protein)
- DDB_G0270160 (hypothetical protein)
- DDB_G0275951 (hypothetical protein)

Further genes annotated to more specific terms (6):
DDB_G0291275 p2xA p2xB p2xC p2xD p2xE
